Organism: Arabidopsis thaliana
Source: Gene Ontology annotations
Aspect: biological process
Evidence codes: IMP mutant phenotype

Genes annotated directly (2):
- AT1G18910 (zinc ion binding protein): acts upstream of or within, IMP PMID:31413196
- AT1G74770 (zinc ion binding protein): acts upstream of or within, IMP PMID:31413196

Further genes annotated to more specific terms (8):
FRO1, FRO2, FRO3, FRO4, FRO5, FRO6, FRO7, FRO8

GO term: iron import into cell
The directed movement of iron ions from outside of a cell into the cytoplasmic compartment. This may occur via transport across the plasma membrane or via endocytosis.
Identifier: GO:0033212
Parent terms: is a iron ion transport; is a intracellular iron ion homeostasis; is a establishment of localization in cell
Child terms with annotated genes: iron ion import across plasma membrane (2); siderophore-dependent iron import pathway (8)
